Organism: Homo sapiens
Source: Harmonizome dataset MiRTarBase microRNA Targets
Set type: microRNA
Association: target gene-microRNA associations from low-throughput or high-throughput microRNA targeting studies
Measurement: association by data aggregation

Genes (27):
- RPS4X (ribosomal protein S4 X-linked)
- PFKFB3 (6-phosphofructo-2-kinase/fructose-2,6-biphosphatase 3)
- SNRPD3 (small nuclear ribonucleoprotein D3 polypeptide)
- THRA (thyroid hormone receptor alpha)
- USP9X (ubiquitin specific peptidase 9 X-linked)
- AGO1 (argonaute RISC component 1)
- VMA21 (vacuolar ATPase assembly factor VMA21)
- PKM (pyruvate kinase M1/2)
- CDC42 (cell division cycle 42)
- PIK3R4 (phosphoinositide-3-kinase regulatory subunit 4)
- E2F1 (E2F transcription factor 1)
- PRMT8 (protein arginine methyltransferase 8)
- VEGFA (vascular endothelial growth factor A)
- ZMYM3 (zinc finger MYM-type containing 3)
- NTRK3 (neurotrophic receptor tyrosine kinase 3)
- TUBB (tubulin beta class I)
- NUP153 (nucleoporin 153)
- FAM168B (family with sequence similarity 168 member B)
- SH3GL2 (SH3 domain containing GRB2 like 2, endophilin A1)
- SLIT2 (slit guidance ligand 2)
- CASP8AP2 (caspase 8 associated protein 2)
- TRRAP (transformation/transcription domain associated protein)
- H3C2 (H3 clustered histone 2)
- H2AC6 (H2A clustered histone 6)
- NCS1 (neuronal calcium sensor 1)
- CD44 (CD44 molecule (IN blood group))
- RPS2 (ribosomal protein S2)

Gene list: hsa-miR-330-3p
Link: http://mirtarbase.mbc.nctu.edu.tw/php/detail.php?mirtid=MIRT000718
